# Lymphatic neoplasm

Organism: Homo sapiens
Source: Enrichr library Rare Diseases AutoRIF ARCHS4 Predictions
Set type: genes associated with a disease
Resource: https://amp.pharm.mssm.edu/geneshot/

Genes (200):
FBXL19, INPPL1, INCENP, ETF1, ATP13A3, PCNX3, RCC2, PLXND1, CALR, GRAMD1A, SBNO2, VCP, DOT1L, P4HB, AKT1S1, DLST, IER3, ABTB2, SPSB1, GRINA, PFKFB3, SNX9, PIEZO1, TRIM28, SEPTIN9,
CENPB, SEC61A1, PRPF19, CMTR1, BAG6, LRRC59, EHD1, FBRS, RAB7B, CLCN7, CARM1, PES1, TRIP10, NACC1, DHX37, U2AF2, VAC14, PPP6R1, LAMP1, SENP3, PTBP1, ATXN2L, NECTIN2, MSC, ARHGEF11,
SLC15A3, OGFR, ACIN1, CTSZ, TJP2, PRRC2A, MYO9B, AMPD3, SLAMF7, MAPKAPK2, SMARCD2, CTSB, KHSRP, NFKBIE, CCDC71, INTS1, HNRNPL, EPOP, ANKRD52, CEBPB, SMG5, SART1, SQOR, STRN4, HCFC1,
TICAM1, NOP9, SLC39A7, EIF4G1, SOCS3, GNB2, UPF1, TNIP1, CHMP4B, CANT1, CYFIP1, AKT1, CNOT1, IRAK1, LILRB4, YKT6, PI4K2B, CTSD, ZDHHC5, NUCB1, CD40, PSMD3, PIM3, RNF19B, APH1A,
TTYH3, GANAB, ABCC1, NFKB2, B4GALT5, EHD4, MAN2B1, LMNB2, WDR1, NFKB1, MMP14, PTPA, ANAPC2, FLII, ISY1-RAB43, DCAF15, GCN1, PLXNB2, LMNB1, KDM5C, RAPGEF1, NELFB, TRAF7, TRIM25, RELB,
EIF3B, CCAR2, UBE2Z, SUPT6H, MLEC, DUSP5, FURIN, SLC4A2, GATAD2A, PLCB3, IL1RN, VPS37C, NFE2L1, DHX38, ZC3H12A, EIF4H, MMP19, SRC, ERF, FAM120A, RAB35, ARHGEF2, SCAF1, PHRF1, PTPN1,
SURF4, TAOK2, ICAM1, SZRD1, TMEM63B, METRNL, NCOR2, PPIF, GAA, XAB2, HELZ2, BLTP2, NINJ1, BCL3, REXO1, SIGLEC1, AP3D1, CLUH, PRPF8, HUWE1, CERS2, CH507-9B2.1, MGAT1, UNC93B1, HIRA,
PLEKHM2, SPHK1, ABCD1, PLAUR, HNRNPUL1, GAK, HDLBP, DNM2, TRAF1, AP1B1, MOGS, CAPNS1, HDGF, SDF4, RAD23B, GRN, PKM, SOCS1, RAB5C, MAFG, SEC16A, GPR84, KLF16, EEF2, INF2
